PMC2896697-425939.f1.xls-UP-hsa-mir-1185-2
Homo sapiens, Enrichr library Rummagene signatures

Study: PMC2896697
Set type: gene sets mined from supplementary tables of open-access papers
Resource: https://rummagene.com/

Labelled up (53):
- ABAT (4-aminobutyrate aminotransferase)
- ADO (2-aminoethanethiol dioxygenase)
- ASB12 (ankyrin repeat and SOCS box containing 12)
- ATN1 (atrophin 1)
- BAZ2B (bromodomain adjacent to zinc finger domain 2B)
- CALU (calumenin)
- CBFA2T3 (CBFA2/RUNX1 partner transcriptional co-repressor 3)
- CCDC121 (coiled-coil domain containing 121)
- CCM2L (CCM2 like scaffold protein)
- CCND2 (cyclin D2)
- CELF2 (CUGBP Elav-like family member 2)
- CNOT6L (CCR4-NOT transcription complex subunit 6 like)
- CPM (carboxypeptidase M)
- DCUN1D1 (defective in cullin neddylation 1 domain containing 1)
- DDX3X (DEAD-box helicase 3 X-linked)
- DISC1 (DISC1 scaffold protein)
- DMXL1 (Dmx like 1)
- EPHA8 (EPH receptor A8)
- FBXO45 (F-box protein 45)
- FOXM1 (forkhead box M1)
- FOXP1 (forkhead box P1)
- FXR2 (FMR1 autosomal homolog 2)
- GATA2 (GATA binding protein 2)
- HAPSTR1 (HUWE1 associated protein modifying stress responses)
- HES5 (hes family bHLH transcription factor 5)
- HINFP (histone H4 transcription factor)
- KIAA0408 (KIAA0408)
- KLHDC8B (kelch domain containing 8B)
- MAPK14 (mitogen-activated protein kinase 14)
- MED13 (mediator complex subunit 13)
- MLLT6 (MLLT6, PHD finger containing)
- NKAIN2 (sodium/potassium transporting ATPase interacting 2)
- PPP2R2A (protein phosphatase 2 regulatory subunit Balpha)
- PPP2R3A (protein phosphatase 2 regulatory subunit B''alpha)
- PRRC2C (proline rich coiled-coil 2C)
- PURB (purine rich element binding protein B)
- RETREG2 (reticulophagy regulator family member 2)
- RETREG3 (reticulophagy regulator family member 3)
- SGCD (sarcoglycan delta)
- SLC25A53 (solute carrier family 25 member 53)
- SLC46A3 (solute carrier family 46 member 3)
- SLC6A17 (solute carrier family 6 member 17)
- SOBP (sine oculis binding protein homolog)
- TMEM182 (transmembrane protein 182)
- TMF1 (TATA element modulatory factor 1)
- TRPS1 (transcriptional repressor GATA binding 1)
- UROD (uroporphyrinogen decarboxylase)
- UTP25 (UTP25 small subunit processome component)
- UVRAG (UV radiation resistance associated)
- WNK3 (WNK lysine deficient protein kinase 3)
- XK (X-linked Kx blood group antigen, Kell and VPS13A binding protein)
- YAF2 (YY1 associated factor 2)
- ZNF771 (zinc finger protein 771)
